Organism: Homo sapiens
Source: Harmonizome dataset HPO Gene-Disease Associations
Set type: phenotype
Association: gene-phenotype associations by mapping disease genes to disease phenotypes
Measurement: association by data aggregation

Genes (7):
BSND, CLCNKA, CLCNKB, KCNJ1, KCNJ10, SLC12A1, SLC12A3

Set: abnormal urine potassium concentration
An abnormal concentration of potassium(1+) in the urine. (Human Phenotype Ontology, HP_0012598)
Link: http://compbio.charite.de/hpoweb/showterm?id=HP:0012598
